atherosclerosis
Homo sapiens, Rat Genome Database disease ontology annotations

An arteriosclerotic cardiovascular disease that is characterized by the build-up of fatty material and calcium deposition in the arterial wall resulting in partial or complete occlusion of the arterial lumen. Disease is located within the tunica intima of large and small arteries.

Identifier: DOID:1936
Synonyms: ALP; Atherogenesis; ATHEROGENIC LIPOPROTEIN PHENOTYPE; ATHS
Parent terms: is a arteriosclerotic cardiovascular disease
Child terms with annotated genes: peripheral artery disease (16); aortic atherosclerosis (14); cerebral atherosclerosis (1); Carotid Intimal Medial Thickness 1 (1); Carotid Atherosclerosis (17)
Evidence codes: EXP inferred from experiment; HEP high-throughput expression pattern; IAGP association of genotype and phenotype; IDA direct assay; IEP expression pattern; IMP mutant phenotype; ISO sequence orthology

Genes annotated directly (194):
- AGER: EXP from CTD PMID:19939336; IEP PMID:21906738; ISO PMID:20835270; 2 more | treatment, ISO PMID:22038096
- HRH1: EXP from CTD PMID:25020133
- CX3CR1 (C-X3-C motif chemokine receptor 1): ISO PMID:23887641
- HNRNPC: IEP PMID:18508286
- NPY: severity, ISO PMID:21468772
- LDLR: EXP from CTD PMID:11947894; IAGP from ClinVar PMID:10657581; ISO PMID:22293196; 1 more
- CRP: EXP from CTD PMID:16931792 | disease progression, IEP PMID:18535598
- FCGR2A (Fc gamma receptor IIa): onset, IAGP PMID:19490059
- IL18: ISO PMID:16732281 | treatment, ISO PMID:23685195
- AKT1: severity, ISO PMID:18054314
- HEY1: treatment, ISO PMID:30909142
- IKZF3: susceptibility, IAGP PMID:26603569
- WIZ: IEP PMID:33381146
- NOS2: EXP from CTD PMID:20720404
- IL27: ameliorates, ISO PMID:23729211
- FAS: treatment, ISO PMID:29213335; ISO PMID:29593532
- DAB2IP: IEP PMID:31619063
- KCNN4: ameliorates, ISO PMID:18688283
- PIK3CG: severity, ISO PMID:17483449
- MTOR: ameliorates, ISO PMID:30529164
- WNT1: ameliorates, ISO PMID:35854140
- TRIM28: EXP from CTD PMID:31351049
- JAK2 (Janus kinase 2): ISO PMID:33889291
- ADIPOQ: EXP from CTD PMID:18931039 | treatment, IMP PMID:12451000
- CYP27A1: EXP from CTD PMID:11166758
- PPARG: EXP from CTD PMID:18269830; ISO PMID:15779851
- CNR2: EXP from CTD PMID:15815632
- STAT3: EXP from CTD PMID:19330073; ISO PMID:33889291
- CASR: IEP PMID:18852253; ISO PMID:22527939
- ABCA1: EXP from CTD PMID:22022523 | treatment, ISO PMID:29593532
- TLR2: ISO PMID:17466307
- LPA: EXP from CTD PMID:1465128; IEP PMID:20303190; IEP PMID:21484527
- FTO: sexual dimorphism, ISO PMID:28253220
- KHDRBS1: ameliorates, ISO PMID:30529164
- CASP3: treatment, ISO PMID:29213335
- F2: treatment, ISO PMID:20979870
- RBP4: disease progression, ISO PMID:33889291 | exacerbates, ISO PMID:28122883
- H19: IEP PMID:28165553; IEP PMID:31054453; IEP PMID:33541284 | ameliorates, ISO PMID:30529164; ISO PMID:31757932; ISO PMID:32945413; 1 more
- NGF: IEP PMID:11689207
- UCN2: IEP PMID:16026900
- IL17A: treatment, ISO PMID:21300351
- NPY1R: ISO PMID:21468772
- F11R: ISO PMID:15681301
- PHACTR1 (phosphatase and actin regulator 1): exacerbates, HEP PMID:36091033
- PON1: EXP from CTD PMID:16216721; IDA PMID:20182519 | susceptibility, IEP PMID:21427447 | treatment, ISO PMID:16043712; ISO PMID:20660283
- NPC1: EXP from CTD PMID:18483620
- SELL: ISO PMID:21760899
- ALOX15: EXP from CTD PMID:16303615; ISO PMID:18206890
- HDAC9: EXP from CTD PMID:36322813
- FGFR2: treatment, ISO PMID:24224032
- KDR: treatment, ISO PMID:17303776
- IL1B: ISO PMID:21245127 | ameliorates, ISO PMID:35854140
- SOD1: EXP from CTD PMID:20720404 | severity, ISO PMID:20347443
- APOE: EXP from CTD PMID:11095717; ISO PMID:1411543 | treatment, IMP PMID:7593602
- ABCG5: EXP from CTD PMID:11138003 | treatment, ISO PMID:29593532
- PF4: ameliorates, ISO PMID:19122657
- ITGAM: IEP PMID:24716741; ISO PMID:30913515 | ameliorates, ISO PMID:32938725
- NNMT: disease progression, ISO PMID:19307695
- CPE: IEP PMID:30305673
- SERPINC1: IAGP from ClinVar PMID:17849067
- CPT1A: treatment, ISO PMID:23650230
- SERPINE1: EXP from CTD PMID:12677255
- PARP15: IEP PMID:33381146
- PDGFD: IEP PMID:33381146
- CCR5: treatment, ISO PMID:16763157
- UBR1: IEP PMID:33381146
- TNF: EXP from CTD PMID:20720404; ISO PMID:15823270 | ameliorates, ISO PMID:35854140 | treatment, ISO PMID:29593532
- HMGB1 (high mobility group box 1): treatment, ISO PMID:20519084
- IGF2: EXP from CTD PMID:11726660
- COL4A1: IAGP from ClinVar PMID:25741868
- CSF1: IEP PMID:16166801; ISO PMID:9637704
- CYBA: EXP from CTD PMID:20720404
- FGF21: IEP PMID:26047614
- MYC: treatment, ISO PMID:35854140
- APOA4: EXP from CTD PMID:15822908
- PTGS2: EXP from CTD PMID:20720404
- ALOX5AP: EXP from CTD PMID:16698924
- SREBF1: treatment, ISO PMID:23650230; ISO PMID:29593532; ISO PMID:31601342; 1 more
- ADD1: IAGP PMID:17082469
- DUSP5: ameliorates, ISO PMID:30529164
- PLAU: IEP PMID:17706748; ISO PMID:15096455
- MIR20A: ameliorates, ISO PMID:35854140
- EPHX2: ISO PMID:20224052
- CTSS: ISO PMID:12213722
- NONO: IEP PMID:33626912 | severity, ISO PMID:29673854
- SELP: ISO PMID:19834105; ISO PMID:22340239
- CCR6: ISO PMID:24114205
- SOD2: EXP from CTD PMID:12677255
- NOD2 (nucleotide binding oligomerization domain containing 2): ISO PMID:24324141
- TTPA: EXP from CTD PMID:11095717
- PDGFRB: treatment, ISO PMID:11413086
- CARMN: IEP PMID:34289702 | disease progression, ISO PMID:34289702
- MPO: EXP from CTD PMID:33861588
- NGFR: IEP PMID:11689207
- FASLG (Fas ligand): EXP from CTD PMID:15063428
- ALOX5 (arachidonate 5-lipoxygenase): EXP from CTD PMID:16698924
- HSPA1A: IAGP PMID:22328194; IEP PMID:20490736; IEP PMID:22328194
- MIR21: severity, IEP PMID:31866771
- HSPA1B: EXP from CTD PMID:16513158
- PGF: ISO PMID:19952000
- TTC39B: treatment, ISO PMID:29593532
- NR1H4: EXP from CTD PMID:30996006
- ABCG8: treatment, ISO PMID:29593532
- MIR155: ISO PMID:27856635; ISO PMID:28970282 | severity, IEP PMID:31866771 | treatment, ISO PMID:28646427
- TIMP1: ameliorates, ISO PMID:31757932
- PTGES3: IEP PMID:14736553
- CCL4 (C-C motif chemokine ligand 4): EXP from CTD PMID:24370436
- TP53: ameliorates, ISO PMID:31757932
- APOA1: EXP from CTD PMID:33861588; IEP PMID:23078847 | treatment, IDA PMID:18287885
- AGT: EXP from CTD PMID:21925196 | treatment, ISO PMID:22977667
- SERGEF: IEP PMID:33381146
- NECTIN2: EXP from CTD PMID:28062492
- NPY5R: ISO PMID:21468772
- GRN: IEP PMID:19321167
- MIR146A: severity, IEP PMID:31866771
- HAAO: treatment, ISO PMID:31589306
- MIR145: ameliorates, ISO PMID:29710501
- ESR2 (estrogen receptor 2): ISO PMID:21697723
- PLTP (phospholipid transfer protein): IEP PMID:12835223
- BCL3: EXP from CTD PMID:25374339
- CCL5: ameliorates, ISO PMID:19122657
- DLL4: ameliorates, ISO PMID:22699504 | treatment, ISO PMID:30909142
- CELA2A: EXP from CTD PMID:31358993
- BCL2: ISO PMID:33889291
- SIRT1: EXP from CTD PMID:20068143; ISO PMID:21810449
- ESR1 (estrogen receptor 1): EXP from CTD PMID:11894143 | treatment, ISO PMID:11160157
- CTSL: ISO PMID:12213722
- IL2: ISO PMID:21606463
- COL4A2: susceptibility, IAGP PMID:28642624
- EDN1 (endothelin 1): treatment, ISO PMID:16806235
- TRPV1 (transient receptor potential cation channel subfamily V member 1): EXP from CTD PMID:21908651
- CLU: treatment, IDA PMID:15961700
- CCND1: ISO PMID:33889291
- IL10: treatment, ISO PMID:29593532
- NR1H3: IEP PMID:15528463 | treatment, ISO PMID:29593532; ISO PMID:33011372
- CD40: ISO PMID:16317521; ISO PMID:20505314 | treatment, ISO PMID:23984971
- VEGFC: ISO PMID:22206010
- CAV1: treatment, ISO PMID:23675421
- ICAM1: EXP from CTD PMID:12677255
- SCD: treatment, ISO PMID:29593532
- SREBF2: treatment, ISO PMID:23650230
- MRPL45: IEP PMID:33381146
- IL6: EXP from CTD PMID:19330073 | ameliorates, ISO PMID:35854140 | treatment, ISO PMID:29593532
- CCN1: ameliorates, ISO PMID:30917686
- PLAT: EXP from CTD PMID:12677255
- CCL3: EXP from CTD PMID:24370436
- STAU1: IEP PMID:33381146
- CCL2: EXP from CTD PMID:12677255 | severity, ISO PMID:15823270 | treatment, ISO PMID:11486244; ISO PMID:23650230
- HDAC4 (histone deacetylase 4): ameliorates, ISO PMID:35854140
- GSTM1: EXP from CTD PMID:19822795
- CD36: ISO PMID:19264766; ISO PMID:20037584 | treatment, ISO PMID:26003171
- PLA2G7: IAGP PMID:12590019; ISO PMID:21970837
- NOS3: EXP from CTD PMID:12677255; ISO PMID:12163452 | susceptibility, IAGP PMID:21114134
- VDR: ISO PMID:25801026
- ABCG1: treatment, ISO PMID:23650230
- MIR17 (microRNA 17): treatment, ISO PMID:30850242
- PON3: IDA PMID:20182519
- CTNNB1: ameliorates, ISO PMID:35854140
- HP: EXP from CTD PMID:16597321 | treatment, ISO PMID:23665315
- TLR4: EXP from CTD PMID:12124407
- MTHFR: severity, IAGP PMID:17899317
- IFNG: EXP from CTD PMID:9169506
- VIM: IDA PMID:21362765
- LSM4: IEP PMID:33381146
- FCGR2B: ISO PMID:17053192
- NPY2R: ISO PMID:21468772
- NPPB: IEP PMID:22863432 | susceptibility, IAGP PMID:19413180
- MIR223: IEP PMID:26065992
- AHR: EXP from CTD PMID:22228805
- VEGFA: EXP from CTD PMID:15937083; IAGP from ClinVar | ameliorates, ISO PMID:31757932
- CETP: EXP from CTD PMID:28096968
- PARP1: EXP from CTD PMID:18093987; ISO PMID:18093987
- CTSD: ISO PMID:12213722
- MYLIP: treatment, ISO PMID:29593532
- CD40LG: IEP PMID:21817131; ISO PMID:16317521; ISO PMID:20705757 | treatment, ISO PMID:23984971; ISO PMID:26261622
- PTGIS: IEP PMID:22112851
- ACACA: treatment, ISO PMID:33011372
- PECAM1: ISO PMID:22053073 | resistance, ISO PMID:17659202 | severity, IEP PMID:21960570
- VCAM1: EXP from CTD PMID:12677255 | ameliorates, ISO PMID:35854140
- PLA2G2A: EXP from CTD PMID:19237014
- EGLN1: treatment, ISO PMID:26848160
- SOCS3: EXP from CTD PMID:19330073
- NR1H2: treatment, ISO PMID:29593532; ISO PMID:33011372
- LTA4H: EXP from CTD PMID:16698924
- SOAT1: ameliorates, ISO PMID:31495784
- MMP2: ISO PMID:16317521 | ameliorates, ISO PMID:31757932 | treatment, ISO PMID:20370796
- GPX3: treatment, ISO PMID:21300352
- MMP1: EXP from CTD PMID:21742783 | susceptibility, IMP PMID:11375412
- KL: ISO PMID:11027545
- ELOVL5 (ELOVL fatty acid elongase 5): treatment, ISO PMID:29593532
- CTSB: ISO PMID:12213722
- NOTCH1 (notch receptor 1): treatment, ISO PMID:30909142
- MIR140: IEP PMID:32965005; IEP PMID:33495827; ISO PMID:30483753
- GSDMB: susceptibility, IAGP PMID:26603569

Further genes annotated to more specific terms (22):
ITLN1 GCH1 IFNB1 MYOCD MMP9 PCSK5 KMT2D TRPA1 AGXT SELE B2M PPBP KALRN NOX1 AGXT2 HRG GLUL BMP8A IL33 P2RY12 CAPN1 BMP2
